# COGNITIVE ABILITY (MTAG)

Organism: Homo sapiens
Source: Enrichr library GWAS Catalog 2025
Set type: genes mapped to variants associated with a trait
Resource: https://www.ebi.ac.uk/gwas

Genes (46):
- AFF3 (ALF transcription elongation factor 3)
- APBA1 (amyloid beta precursor protein binding family A member 1)
- ARMH3 (armadillo like helical domain containing 3)
- ATF7IP (activating transcription factor 7 interacting protein)
- ATXN2L (ataxin 2 like)
- BCL11A (BCL11 transcription factor A)
- CACNA1I (calcium voltage-gated channel subunit alpha1 I)
- CDC14B (cell division cycle 14B)
- CELSR3 (cadherin EGF LAG seven-pass G-type receptor 3)
- CEP57 (centrosomal protein 57)
- DCC (DCC netrin 1 receptor)
- DENND4A (DENN domain containing 4A)
- DPP4 (dipeptidyl peptidase 4)
- ELOVL3 (ELOVL fatty acid elongase 3)
- EXOC4 (exocyst complex component 4)
- FAM193A (family with sequence similarity 193 member A)
- FOXP1 (forkhead box P1)
- GPD2 (glycerol-3-phosphate dehydrogenase 2)
- HCRTR1 (hypocretin receptor 1)
- IKZF4 (IKAROS family zinc finger 4)
- IVD (isovaleryl-CoA dehydrogenase)
- JMJD1C (jumonji domain containing 1C)
- LRRC14 (leucine rich repeat containing 14)
- LRRN2 (leucine rich repeat neuronal 2)
- LYL1 (LYL1 basic helix-loop-helix family member)
- MAPT (microtubule associated protein tau)
- MED27 (mediator complex subunit 27)
- MEF2C (myocyte enhancer factor 2C)
- NEGR1 (neuronal growth regulator 1)
- PCDH17 (protocadherin 17)
- PDE1C (phosphodiesterase 1C)
- PEF1 (penta-EF-hand domain containing 1)
- PITX3 (paired like homeodomain 3)
- PLCL2 (phospholipase C like 2)
- PTPRF (protein tyrosine phosphatase receptor type F)
- RBM23 (RNA binding motif protein 23)
- SDCCAG8 (SHH signaling and ciliogenesis regulator SDCCAG8)
- SEH1L (SEH1 like nucleoporin)
- SLC22A23 (solute carrier family 22 member 23)
- SORCS3 (sortilin related VPS10 domain containing receptor 3)
- SPMIP2 (sperm microtubule inner protein 2)
- ST3GAL3 (ST3 beta-galactoside alpha-2,3-sialyltransferase 3)
- STAU1 (staufen double-stranded RNA binding protein 1)
- SYPL2 (synaptophysin like 2)
- TET2 (tet methylcytosine dioxygenase 2)
- TTLL11 (tubulin tyrosine ligase like 11)
